Organism: Xenopus laevis
Source: Gene Ontology annotations
Aspect: molecular function
Evidence codes: IEA electronic annotation; ISS sequence or structural similarity

Genes annotated directly (3):
- aldh1l1.L: enables, IEA; ISS
- aldh1l2.L: enables, IEA
- aldh1l2.S: enables, IEA

GO term: formyltetrahydrofolate dehydrogenase activity
Catalysis of the reaction: 10-formyltetrahydrofolate + H2O + NADP+ = (6S)-5,6,7,8-tetrahydrofolate + CO2 + H+ + NADPH.
Identifier: GO:0016155
Parent terms: is a oxidoreductase activity, acting on the CH-NH group of donors, NAD or NADP as acceptor
